# Monocyte Myeloid-derived suppressor cell (M-MDSC), Blood

Organism: Homo sapiens
Source: CellMarker 2.0
Tissue: Blood
Condition: normal

Marker genes (3):
- CD14 (CD14 molecule): experiment (PMID 33240269)
- CD33 (CD33 molecule): experiment (PMID 33240269)
- ITGAM (integrin subunit alpha M): experiment (PMID 33240269)

Papers: Increased Frequencies of Myeloid-Derived Suppressor Cells Precede Immunodiscordance in HIV-Infected Subjects. Frontiers in immunology 2020 (PMID 33240269)
